GO term: lipid chaperone activity
Species: Gallus gallus
Database: Gene Ontology annotations
Description: Binding to a lipid and delivering it to an acceptor protein, including enzymes, nuclear receptors, and other lipid-binding proteins. The lipid may be presented while bound to the chaperone for enzymatic modification or signaling, or fully transferred to the acceptor protein.
Identifier: GO:7770043
Parent terms: is a lipid carrier activity
Aspect: molecular function
Evidence codes: IEA electronic annotation

Genes annotated directly (1):
- GM2A (GM2 ganglioside activator): enables, IEA
